hereditary spastic paraplegia 17
Caenorhabditis elegans, Alliance of Genome Resources disease annotations

A hereditary spastic paraplegia that has material basis in mutation in the BSCL2 gene on chromosome 11q12.

Identifier: DOID:0110770
Synonyms: autosomal dominant spastic paraplegia 17; autosomal dominant spastic paraplegia type 17; Silver spastic paraplegia syndrome; Silver syndrome; spastic paraplegia 17; spastic paraplegia-amyotrophy of hands and feet
Parent terms: is a autosomal dominant disease; is a hereditary spastic paraplegia
Evidence codes: IEA electronic annotation

Associated genes (1):
- seip-1 (Seipin): implicated via orthology, IEA based on BSCL2 (Hsa)
